Organism: Xenopus tropicalis
Source: Gene Ontology annotations
Aspect: molecular function
Evidence codes: IBA biological aspect of ancestor

Genes annotated directly (3):
- snca (synuclein alpha): enables, IBA
- sncb (synuclein beta): enables, IBA
- sncg (synuclein gamma): enables, IBA

GO term: cuprous ion binding
Binding to a cuprous ion, copper(1+).
Identifier: GO:1903136
Synonyms: copper(1+) binding; Cu(+) binding; Cu(I) binding
Parent terms: is a copper ion binding
